Compound: 4,4'-BIPHENOL
Species: Homo sapiens
Database: DSigDB
Evidence: ChEMBL activity

Targets (1):
- RHEB (Ras homolog, mTORC1 binding)
